actomyosin contractile ring assembly
Homo sapiens, miEAA, miRPathDB GO Biological process mature

microRNAs (7):
hsa-miR-107 hsa-miR-15a-5p hsa-miR-16-5p hsa-miR-192-5p hsa-miR-215-5p hsa-miR-424-5p hsa-miR-497-5p
